Organism: Mus musculus
Source: Alliance of Genome Resources curated wild-type expression (part 4 of 5)
Aspect: anatomical structure

Genes expressed here, continued:
- Odc1: (TS28, knock-in reporter) PMID:24194600; (TS22, RNA in situ) PMID:14681479
- Ogdh: (TS22, RNA in situ) PMID:14681479
- Ogn: (TS28, knock-in reporter) PMID:24194600
- Ogt: (TS22, RNA in situ) PMID:14681479
- Olfml2b: (TS23, RNA in situ) PMID:21267068
- Oma1: (TS23, RNA in situ) PMID:21267068
- Omp: (TS28, RT-PCR)
- Opn1sw: (TS28, RT-PCR)
- Oprd1: (TS28, RT-PCR)
- Oprl1: (TS28, RT-PCR)
- Orai1: (TS28, knock-in reporter) PMID:24194600
- Os9: (TS22, RNA in situ) PMID:14681479
- Osbpl6: (TS23, RNA in situ) PMID:21267068
- Otud4: (TS28, knock-in reporter) PMID:24194600
- Otud6b: (TS28, knock-in reporter) PMID:24194600
- Otx1: (TS22, RNA in situ) PMID:17953485; (TS22, RNA in situ) PMID:14681479
- Otx2: (TS22, RNA in situ) PMID:14681479
- Ovol1: (TS28, knock-in reporter) PMID:24194600
- P2rx4: (TS28, knock-in reporter) PMID:24194600
- P2ry1: (TS28, RT-PCR)
- P4ha1: (TS22, RNA in situ) PMID:14681479
- P4hb: (TS28, knock-in reporter) PMID:24194600
- Pabpc6: (TS23, RNA in situ) PMID:21267068
- Pafah1b2: (TS28, RT-PCR); (TS22, RNA in situ) PMID:14681479
- Pafah1b3: (TS28, RT-PCR)
- Paics: (TS22, RNA in situ) PMID:14681479
- Palb2: (TS28, knock-in reporter) PMID:24194600
- Pam (peptidylglycine alpha-amidating monooxygenase): (TS23, RNA in situ) PMID:21267068
- Pank1: (TS22, RNA in situ) PMID:14681479
- Pank3: (TS28, knock-in reporter) PMID:24194600; (TS22, RNA in situ) PMID:14681479
- Pank4 (pantothenate kinase 4): (TS22, RNA in situ) PMID:14681479
- Panx1: (TS28, RT-PCR) PMID:31202927
- Panx2: (TS28, knock-in reporter) PMID:24194600; (TS28, RT-PCR) PMID:31202927
- Panx3: (TS28, RT-PCR) PMID:31202927
- Papola: (TS22, RNA in situ) PMID:14681479
- Papss1: (TS22, RNA in situ) PMID:14681479
- Paqr7: (TS28, knock-in reporter) PMID:24194600
- Pard3: (TS28, knock-in reporter) PMID:24194600
- Pard6g: (TS23, RNA in situ) PMID:21267068
- Parm1: (TS23, RNA in situ) PMID:21267068
- Parp16: (TS28, knock-in reporter) PMID:24194600
- Parp8: (TS23, RNA in situ) PMID:21267068
- Parpbp: (TS28, knock-in reporter) PMID:24194600
- Parva: (TS22, RNA in situ) PMID:14681479
- Patz1: (TS28, knock-in reporter) PMID:24194600; (TS22, RNA in situ) PMID:14681479; 1 more
- Pawr: (TS28, knock-in reporter) PMID:24194600
- Pax6: (TS22, RNA in situ) PMID:17953485
- Pax7 (paired box 7): (TS22, RNA in situ) PMID:17953485; (TS22, RNA in situ) PMID:14681479; 1 more
- Pax9 (paired box 9): (TS23, RNA in situ) PMID:21267068
- Paxbp1: (TS22, RNA in situ) PMID:14681479
- Pbk: (TS22, RNA in situ) PMID:14681479
- Pbx3: (TS28, knock-in reporter) PMID:24194600
- Pcbp3: (TS22, RNA in situ) PMID:14681479
- Pccb (propionyl Coenzyme A carboxylase, beta polypeptide): (TS28, knock-in reporter) PMID:24194600
- Pcdh1: (TS23, RNA in situ) PMID:18729229
- Pcdh17 (protocadherin 17): (TS22, RNA in situ) PMID:14681479
- Pcdh18: (TS28, knock-in reporter) PMID:24194600
- Pcdh9: (TS22, RNA in situ) PMID:14681479
- Pcdha: (TS22, RNA in situ) PMID:14681479
- Pcdhg: (TS22, RNA in situ) PMID:14681479
- Pcgf1: (TS28, knock-in reporter) PMID:24194600
- Pcgf2: (TS28, knock-in reporter) PMID:24194600
- Pck2: (TS22, RNA in situ) PMID:14681479
- Pcnx3: (TS28, knock-in reporter) PMID:24194600
- Pcp4: (TS23, RNA in situ) PMID:21267068; (TS22, RNA in situ) PMID:14681479
- Pcp4l1: (TS28, knock-in reporter) PMID:24194600
- Pcsk5: (TS28, knock-in reporter) PMID:24194600
- Pcx: (TS22, RNA in situ) PMID:14681479
- Pcyt2: (TS22, RNA in situ) PMID:14681479
- Pde12: (TS28, knock-in reporter) PMID:24194600
- Pde1a: (TS22, RNA in situ) PMID:14681479
- Pde1b: (TS22, RNA in situ) PMID:14681479; (TS22, RNA in situ) PMID:17953485
- Pde1c: (TS28, RT-PCR); (TS22, RNA in situ) PMID:17953485; 1 more
- Pde3b: (TS22, RNA in situ) PMID:14681479
- Pde4a: (TS22, RNA in situ) PMID:14681479
- Pde4d: (TS22, RNA in situ) PMID:14681479
- Pde4dip: (TS28, knock-in reporter) PMID:24194600
- Pde5a: (TS22, RNA in situ) PMID:14681479
- Pde6b: (TS28, knock-in reporter) PMID:24194600
- Pde7a: (TS22, RNA in situ) PMID:14681479
- Pdgfa: (TS28, RT-PCR); (TS25, knock-in reporter) PMID:25166724; 1 more
- Pdgfc: (TS19, immunohistochemistry) PMID:11744381; (TS22, immunohistochemistry) PMID:11744381; 1 more
- Pdgfra: (TS22, RNA in situ) PMID:14681479; (TS28, RT-PCR) PMID:30654933
- Pdgfrb: (TS28, knock-in reporter) PMID:24194600
- Pdha1: (TS22, RNA in situ) PMID:14681479
- Pdhb: (TS22, RNA in situ) PMID:14681479
- Pdia3: (TS28, RT-PCR)
- Pdk1: (TS28, knock-in reporter) PMID:24194600; (TS22, RNA in situ) PMID:14681479
- Pdk3: (TS22, RNA in situ) PMID:14681479
- Pdk4: (TS28, knock-in reporter) PMID:24194600
- Pdlim1 (PDZ and LIM domain 1 (elfin)): (TS23, RNA in situ) PMID:21267068
- Pdlim4: (TS23, RNA in situ) PMID:21267068
- Pdlim5: (TS23, RNA in situ) PMID:21267068
- Pdlim7: (TS26, knock-in reporter) PMID:24278323
- Pds5a: (TS22, RNA in situ) PMID:14681479
- Pdx1: (TS28, RT-PCR)
- Pdxk: (TS23, RNA in situ) PMID:21267068
- Pdzd8: (TS28, knock-in reporter) PMID:24194600
- Pecam1: (TS25, immunohistochemistry) PMID:25505152
- Peli1: (TS28, knock-in reporter) PMID:24194600
- Penk: (TS22, RNA in situ) PMID:14681479; (TS28, RT-PCR); 1 more
- Pepd: (TS28, RT-PCR)
- Per2: (TS22, RNA in situ) PMID:14681479
- Perp: (TS23, RNA in situ) PMID:21267068; (TS28, western) PMID:15797384
- Pes1: (TS28, knock-in reporter) PMID:24194600
- Pex12: (TS23, RNA in situ) PMID:21267068
- Pex14: (TS22, RNA in situ) PMID:14681479
- Pex26: (TS28, knock-in reporter) PMID:24194600
- Pfdn6: (TS28, knock-in reporter) PMID:24194600
- Pfkfb2: (TS22, RNA in situ) PMID:14681479
- Pfkfb4: (TS28, knock-in reporter) PMID:24194600
- Pfkl: (TS23, RNA in situ) PMID:21267068; (TS22, RNA in situ) PMID:14681479
- Pgam1: (TS22, RNA in situ) PMID:14681479
- Pgam2: (TS22, RNA in situ) PMID:14681479
- Pgc: (TS28, RT-PCR) PMID:34391772
- Pgpep1: (TS23, RNA in situ) PMID:21267068
- Phc1: (TS22, RNA in situ) PMID:14681479
- Phc3: (TS28, knock-in reporter) PMID:24194600
- Phf14: (TS23, RNA in situ) PMID:21267068
- Phf2: (TS22, RNA in situ) PMID:14681479
- Phkg2: (TS28, knock-in reporter) PMID:24194600
- Phlda1: (TS23, RNA in situ) PMID:21267068
- Phox2a: (TS20, RNA in situ) PMID:9435282
- Phox2b: (TS22, RNA in situ) PMID:14681479; (TS20, immunohistochemistry) PMID:9435281
- Phpt1 (phosphohistidine phosphatase 1): (TS28, knock-in reporter) PMID:24194600
- Phtf1: (TS28, knock-in reporter) PMID:24194600
- Phyhip: (TS23, RNA in situ) PMID:21267068
- Pi4k2a: (TS22, RNA in situ) PMID:14681479
- Pi4ka: (TS28, knock-in reporter) PMID:24194600
- Pibf1: (TS28, knock-in reporter) PMID:24194600; (TS23, RNA in situ) PMID:21267068
- Pigf: (TS22, RNA in situ) PMID:14681479
- Pigh: (TS28, knock-in reporter) PMID:24194600
- Pigk: (TS22, RNA in situ) PMID:14681479
- Pigm: (TS28, knock-in reporter) PMID:24194600
- Pigo (phosphatidylinositol glycan anchor biosynthesis, class O): (TS22, RNA in situ) PMID:14681479
- Pigq: (TS22, RNA in situ) PMID:14681479; (TS28, knock-in reporter) PMID:24194600
- Pigs: (TS22, RNA in situ) PMID:14681479
- Pigv: (TS22, RNA in situ) PMID:14681479
- Pink1: (TS28, knock-in reporter) PMID:24194600
- Pip4k2c: (TS28, knock-in reporter) PMID:24194600
- Pip5k1a: (TS22, RNA in situ) PMID:14681479
- Pip5k1c: (TS28, knock-in reporter) PMID:24194600
- Pisd: (TS22, RNA in situ) PMID:14681479
- Pitx1: (TS22, RNA in situ) PMID:14681479
- Pitx2: (TS28, knock-in reporter) PMID:24194600; (TS22, RNA in situ) PMID:14681479
- Pitx3 (paired-like homeodomain transcription factor 3): (TS22, RNA in situ) PMID:14681479
- Pkd1: (TS28, knock-in reporter) PMID:24194600
- Pkia: (TS28, RT-PCR)
- Pklr: (TS22, RNA in situ) PMID:14681479
- Pkm: (TS22, RNA in situ) PMID:14681479
- Pkn1: (TS28, knock-in reporter) PMID:24194600
- Pkp1 (plakophilin 1): (TS23, RNA in situ) PMID:21267068
- Pkp4: (TS28, knock-in reporter) PMID:24194600
- Pla2g12a: (TS22, RNA in situ) PMID:14681479
- Pla2g2c: (TS28, RT-PCR)
- Pla2g4a: (TS22, RNA in situ) PMID:14681479
- Pla2g4b: (TS22, RNA in situ) PMID:14681479
- Pla2g4e: (TS22, RNA in situ) PMID:14681479
- Pla2g5: (TS22, RNA in situ) PMID:14681479
- Plac9: (TS23, RNA in situ) PMID:21267068
- Plat: (TS28, knock-in reporter) PMID:24194600
- Plcb1: (TS28, RT-PCR)
- Plcb2: (TS28, knock-in reporter) PMID:24194600
- Plcb3: (TS22, RNA in situ) PMID:14681479
- Plcb4: (TS28, knock-in reporter) PMID:24194600; (TS22, RNA in situ) PMID:14681479
- Plcd1: (TS22, RNA in situ) PMID:14681479
- Plcd3: (TS22, RNA in situ) PMID:14681479
- Plcg1: (TS28, RT-PCR)
- Pld3: (TS22, RNA in situ) PMID:14681479
- Plekha3: (TS28, knock-in reporter) PMID:24194600
- Plekha4: (TS23, RNA in situ) PMID:21267068
- Plekhg3: (TS23, RNA in situ) PMID:21267068
- Plin4: (TS28, knock-in reporter) PMID:24194600
- Plk2: (TS22, RNA in situ) PMID:14681479
- Plk4: (TS28, RT-PCR)
- Pln: (TS22, RNA in situ) PMID:14681479
- Plod1: (TS22, RNA in situ) PMID:14681479
- Plod2: (TS22, RNA in situ) PMID:14681479
- Plpp1: (TS22, RNA in situ) PMID:14681479
- Plpp2: (TS22, RNA in situ) PMID:14681479
- Plpp3: (TS28, knock-in reporter) PMID:24194600; (TS22, RNA in situ) PMID:14681479; 1 more
- Plpp6: (TS28, knock-in reporter) PMID:24194600
- Plscr4: (TS23, RNA in situ) PMID:21267068
- Plxna3: (TS22, RNA in situ) PMID:14681479; (TS23, RNA in situ) PMID:21267068
- Plxnb1: (TS22, RNA in situ) PMID:14681479
- Plxnb2: (TS22, RNA in situ) PMID:14681479
- Pmel: (TS22, RNA in situ) PMID:14681479
- Pmepa1: (TS28, knock-in reporter) PMID:24194600
- Pml: (TS28, RT-PCR)
- Pms1: (TS28, knock-in reporter) PMID:24194600
- Pnck: (TS22, RNA in situ) PMID:14681479; (TS22, RNA in situ) PMID:17953485
- Pno1: (TS23, RNA in situ) PMID:21267068
- Pnoc: (TS28, RT-PCR)
- Pnp: (TS22, RNA in situ) PMID:14681479
- Pnpo: (TS22, RNA in situ) PMID:14681479
- Pnrc1: (TS22, RNA in situ) PMID:14681479
- Podxl2: (TS28, knock-in reporter) PMID:24194600
- Pof1b: (TS23, RNA in situ) PMID:21267068
- Pofut2: (TS22, RNA in situ) PMID:14681479
- Pola2: (TS22, RNA in situ) PMID:14681479
- Pold2: (TS28, knock-in reporter) PMID:24194600
- Pold3: (TS22, RNA in situ) PMID:14681479
- Pold4: (TS22, RNA in situ) PMID:14681479
- Polr1b: (TS22, RNA in situ) PMID:14681479
- Polr1e: (TS22, RNA in situ) PMID:14681479
- Polr2b: (TS22, RNA in situ) PMID:14681479
- Polr2l (polymerase (RNA) II (DNA directed) polypeptide L): (TS23, RNA in situ) PMID:21267068; (TS22, RNA in situ) PMID:14681479
- Polr3e: (TS22, RNA in situ) PMID:14681479
- Polr3f: (TS22, RNA in situ) PMID:14681479
- Polr3h: (TS22, RNA in situ) PMID:14681479
- Pom121: (TS28, knock-in reporter) PMID:24194600
- Pon1: (TS28, RT-PCR)
- Pon2: (TS28, knock-in reporter) PMID:24194600; (TS28, RT-PCR)
- Pon3: (TS28, RT-PCR)
- Popdc1: (TS28, knock-in reporter) PMID:24194600
- Popdc3: (TS28, knock-in reporter) PMID:24194600
- Postn (periostin, osteoblast specific factor): (TS28, knock-in reporter) PMID:24194600
- Pou2af1: (TS28, RT-PCR); (TS28, knock-in reporter) PMID:24194600
- Pou2f3: (TS28, knock-in reporter) PMID:24194600
- Pou3f1 (POU domain, class 3, transcription factor 1): (TS22, RNA in situ) PMID:14681479
- Ppcdc (phosphopantothenoylcysteine decarboxylase): (TS22, RNA in situ) PMID:14681479
- Ppdpf: (TS28, knock-in reporter) PMID:24194600
- Ppl: (TS28, knock-in reporter) PMID:24194600
- Ppm1g: (TS28, RT-PCR)
- Ppm1l: (TS23, RNA in situ) PMID:21267068
- Ppox: (TS28, RT-PCR)
- Ppp1ca: (TS28, immunohistochemistry) PMID:15042703; (TS16, immunohistochemistry) PMID:15042703
- Ppp1r13l (protein phosphatase 1, regulatory subunit 13 like): (TS23, RNA in situ) PMID:21267068
- Ppp1r14a: (TS25, immunohistochemistry) PMID:19437030
- Ppp1r35: (TS28, knock-in reporter) PMID:24194600
- Ppp1r3b: (TS23, RNA in situ) PMID:21267068
- Ppp1r9b: (TS28, knock-in reporter) PMID:24194600
- Ppp2cb: (TS28, knock-in reporter) PMID:24194600
- Ppp4r2: (TS28, knock-in reporter) PMID:24194600
- Ppp6r2: (TS28, knock-in reporter) PMID:24194600
- Ppt1: (TS22, RNA in situ) PMID:14681479
- Ppt2: (TS28, knock-in reporter) PMID:24194600
- Pramel17: (TS28, knock-in reporter) PMID:24194600
- Prc1: (TS22, RNA in situ) PMID:14681479
- Prdm4: (TS28, knock-in reporter) PMID:24194600
- Prdx1: (TS22, RNA in situ) PMID:14681479
- Prdx2: (TS22, RNA in situ) PMID:14681479; (TS28, RT-PCR)
- Prdx3: (TS28, RT-PCR)
- Prelp: (TS28, knock-in reporter) PMID:24194600
- Prim1: (TS22, RNA in situ) PMID:14681479
- Prim2: (TS22, RNA in situ) PMID:14681479
- Prkaa2 (protein kinase, AMP-activated, alpha 2 catalytic subunit): (TS28, knock-in reporter) PMID:24194600
- Prkab1: (TS28, knock-in reporter) PMID:24194600
- Prkab2: (TS28, knock-in reporter) PMID:24194600
- Prkaca: (TS28, RT-PCR)
- Prkacb: (TS28, RT-PCR)
- Prkag2: (TS22, RNA in situ) PMID:14681479
- Prkar1b: (TS28, RT-PCR)
- Prkar2a: (TS28, RT-PCR)
- Prkca (protein kinase C, alpha): (TS28, RT-PCR)
- Prkcd: (TS28, RT-PCR)
- Prkcg: (TS28, RT-PCR)
- Prkch: (TS28, RT-PCR); (TS28, knock-in reporter) PMID:24194600
- Prkcq: (TS28, knock-in reporter) PMID:24194600; (TS28, RT-PCR)
- Prkcsh: (TS28, knock-in reporter) PMID:24194600
- Prkcz: (TS28, RT-PCR); (TS22, RNA in situ) PMID:14681479
- Prkd1: (TS28, RT-PCR)
- Prkd3: (TS20, immunohistochemistry) PMID:18439271
- Prlr (prolactin receptor): (TS28, RT-PCR)
- Prmt2 (protein arginine N-methyltransferase 2): (TS22, RNA in situ) PMID:14681479
- Prpf18: (TS28, knock-in reporter) PMID:24194600
- Prpf40a: (TS22, RNA in situ) PMID:14681479
- Prpf6: (TS28, knock-in reporter) PMID:24194600
- Prrx2: (TS22, RNA in situ) PMID:14681479
- Prss1: (TS28, knock-in reporter) PMID:24194600
- Prss8: (TS23, RNA in situ) PMID:21267068; (TS28, knock-in reporter) PMID:24194600; 1 more
- Prune1: (TS28, knock-in reporter) PMID:24194600
- Prune2: (TS23, RNA in situ) PMID:21267068
- Psap: (TS22, RNA in situ) PMID:14681479; (TS28, RT-PCR)
- Psat1: (TS22, RNA in situ) PMID:14681479
- Psd (pleckstrin and Sec7 domain containing): (TS23, RNA in situ) PMID:21267068
- Psen1: (TS28, RT-PCR); (TS28, knock-in reporter) PMID:24194600
- Psmc1: (TS28, RT-PCR)
- Psmc3: (TS22, RNA in situ) PMID:14681479
- Psmc6: (TS28, knock-in reporter) PMID:24194600
- Psmd5: (TS28, knock-in reporter) PMID:24194600
- Psme1: (TS28, knock-in reporter) PMID:24194600
- Psmf1: (TS28, knock-in reporter) PMID:24194600
- Ptbp2: (TS22, RNA in situ) PMID:14681479
- Ptcd3: (TS28, knock-in reporter) PMID:24194600
- Ptch1: (TS23, RNA in situ) PMID:21267068
- Ptch2: (TS28, knock-in reporter) PMID:24194600
- Ptdss1: (TS22, RNA in situ) PMID:14681479
- Ptgdr: (TS28, RT-PCR)
- Ptgds: (TS22, RNA in situ) PMID:14681479
- Ptger1: (TS28, RT-PCR)
- Ptger2 (prostaglandin E receptor 2 (subtype EP2)): (TS28, RT-PCR)
- Ptger3: (TS28, RT-PCR)
- Ptges (prostaglandin E synthase): (TS22, RNA in situ) PMID:14681479
- Ptgir: (TS28, RT-PCR)
- Ptgs1: (TS23, RNA in situ) PMID:21267068
- Ptk2: (TS28, RT-PCR)
- Ptma: (TS28, knock-in reporter) PMID:24194600
- Ptms: (TS28, knock-in reporter) PMID:24194600
- Ptn: (TS28, RT-PCR)
- Ptpn11 (protein tyrosine phosphatase, non-receptor type 11): (TS28, RT-PCR)
- Ptpn14: (TS28, knock-in reporter) PMID:24194600; (TS23, RNA in situ) PMID:21267068
- Ptpn18: (TS28, RT-PCR)
- Ptpn4: (TS28, RT-PCR) PMID:19107198
- Ptprd (protein tyrosine phosphatase receptor type D): (TS22, RNA in situ) PMID:14681479
- Ptprm: (TS22, RNA in situ) PMID:14681479
- Ptprs: (TS28, knock-in reporter) PMID:24194600
- Ptprt: (TS22, RNA in situ) PMID:14681479; (TS22, RNA in situ) PMID:17953485
- Ptpru: (TS26, RNA in situ) PMID:9510027; (TS22, RNA in situ) PMID:14681479
- Pts: (TS28, knock-in reporter) PMID:24194600
- Pum2: (TS28, knock-in reporter) PMID:24194600
- Pus3: (TS23, RNA in situ) PMID:21267068
- Pvalb: (TS22, RNA in situ) PMID:14681479; (TS28, RT-PCR)
- Pygo2: (TS28, knock-in reporter) PMID:24194600
- Qars1: (TS22, RNA in situ) PMID:14681479
- Qsox1: (TS23, RNA in situ) PMID:21267068
- R3hcc1l: (TS28, knock-in reporter) PMID:24194600
- R3hdm1: (TS28, knock-in reporter) PMID:24194600
- Rab11a: (TS28, knock-in reporter) PMID:24194600
- Rab23: (TS28, knock-in reporter) PMID:24194600
- Rab24: (TS28, knock-in reporter) PMID:24194600
- Rab27b: (TS28, knock-in reporter) PMID:24194600
- Rab34: (TS28, knock-in reporter) PMID:24194600
- Rab3gap2: (TS28, knock-in reporter) PMID:24194600
- Rab3ip: (TS28, knock-in reporter) PMID:24194600
- Rab40c: (TS28, knock-in reporter) PMID:24194600
- Rab43 (RAB43, member RAS oncogene family): (TS28, knock-in reporter) PMID:24194600
- Rab4a: (TS28, knock-in reporter) PMID:24194600
- Rab5a: (TS28, knock-in reporter) PMID:24194600
- Rab5if (RAB5 interacting factor): (TS23, RNA in situ) PMID:21267068
- Rabac1: (TS28, knock-in reporter) PMID:24194600
- Rabl6: (TS28, knock-in reporter) PMID:24194600
- Rad1: (TS28, knock-in reporter) PMID:24194600
- Rad21: (TS28, RT-PCR)
- Rad54b (RAD54 homolog B (S. cerevisiae)): (TS22, RNA in situ) PMID:14681479
- Ramp1: (TS28, knock-in reporter) PMID:24194600
- Ranbp10: (TS28, knock-in reporter) PMID:24194600
- Ranbp2: (TS28, knock-in reporter) PMID:24194600
- Rap2b: (TS28, knock-in reporter) PMID:24194600
- Rapgef1: (TS28, knock-in reporter) PMID:24194600
- Rara: (TS22, RNA in situ) PMID:14681479; (TS28, RT-PCR)
- Rarb: (TS23, RNA in situ) PMID:21267068
- Rarg: (TS21, RNA in situ) PMID:10842077; (TS28, RT-PCR); 2 more
- Rars1: (TS22, RNA in situ) PMID:14681479
- Rasa1 (RAS p21 protein activator 1): (TS28, knock-in reporter) PMID:24194600
- Rasa3: (TS28, knock-in reporter) PMID:24194600
- Rasd1: (TS28, knock-in reporter) PMID:24194600
- Rasgrf1: (TS22, RNA in situ) PMID:14681479; (TS22, RNA in situ) PMID:17953485
- Rassf7: (TS23, RNA in situ) PMID:21267068
- Rassf8: (TS28, knock-in reporter) PMID:24194600
- Rassf9: (TS23, RNA in situ) PMID:21267068
- Rbl2: (TS28, knock-in reporter) PMID:24194600
- Rbm22: (TS28, knock-in reporter) PMID:24194600
- Rbm34: (TS28, knock-in reporter) PMID:24194600
- Rbm4: (TS22, RNA in situ) PMID:14681479
- Rbm4b: (TS28, knock-in reporter) PMID:24194600
- Rbms1: (TS28, knock-in reporter) PMID:24194600
- Rbmx: (TS28, knock-in reporter) PMID:24194600
- Rbp4 (retinol binding protein 4, plasma): (TS28, knock-in reporter) PMID:24194600
- Rbpms: (TS23, RNA in situ) PMID:21267068
- Rcan1: (TS22, RNA in situ) PMID:14681479
- Rcc2: (TS28, knock-in reporter) PMID:24194600; (TS23, RNA in situ) PMID:21267068
- Rcsd1: (TS23, RNA in situ) PMID:21267068
- Rdx: (TS28, knock-in reporter) PMID:24194600
- Rec8 (REC8 meiotic recombination protein): (TS22, RNA in situ) PMID:14681479
- Reg1 (regenerating islet-derived 1): (TS23, RNA in situ) PMID:21267068
- Reg2: (TS28, knock-in reporter) PMID:24194600
- Ren1: (TS23, RNA in situ) PMID:21267068
- Rer1: (TS28, knock-in reporter) PMID:24194600
- Ret: (TS28, RT-PCR); (TS20, knock-in reporter) PMID:37585461
- Retreg1 (reticulophagy regulator 1): (TS28, northern) PMID:19838196
- Retreg2: (TS28, northern) PMID:19838196
- Retreg3: (TS28, northern) PMID:19838196
- Retsat: (TS28, knock-in reporter) PMID:24194600
- Rev3l: (TS28, knock-in reporter) PMID:24194600
- Rexo2: (TS28, knock-in reporter) PMID:24194600
- Rexo4: (TS28, knock-in reporter) PMID:24194600
- Rfc1: (TS28, knock-in reporter) PMID:24194600
- Rfk: (TS22, RNA in situ) PMID:14681479
- Rfx7: (TS28, knock-in reporter) PMID:24194600; (TS22, RNA in situ) PMID:14681479
- Rgl2: (TS28, RT-PCR)
- Rgmb: (TS22, RNA in situ) PMID:15053976; (TS23, RNA in situ) PMID:21267068
- Rgp1: (TS28, knock-in reporter) PMID:24194600
- Rhod: (TS28, RT-PCR)
- Rhov: (TS23, RNA in situ) PMID:21267068
- Ric8a: (TS28, knock-in reporter) PMID:24194600
- Ric8b: (TS28, knock-in reporter) PMID:24194600
- Rida: (TS28, RT-PCR)
- Rilpl2: (TS28, knock-in reporter) PMID:24194600
- Rimoc1: (TS28, knock-in reporter) PMID:24194600
- Rin3: (TS28, knock-in reporter) PMID:24194600
- Rint1: (TS28, knock-in reporter) PMID:24194600
- Ripk3: (TS28, knock-in reporter) PMID:24194600
- Ripk4: (TS23, RNA in situ) PMID:21267068
- Rmp64: (TS28, knock-in reporter) PMID:24194600
- Rnase1 (ribonuclease, RNase A family, 1 (pancreatic)): (TS28, RT-PCR)
- Rnaset2b: (TS28, knock-in reporter) PMID:24194600
- Rnf10: (TS28, knock-in reporter) PMID:24194600
- Rnf121: (TS28, knock-in reporter) PMID:24194600
- Rnf13: (TS28, knock-in reporter) PMID:24194600
- Rnf149: (TS22, RNA in situ) PMID:14681479
- Rnf186 (ring finger protein 186): (TS28, knock-in reporter) PMID:24194600
- Rnf225: (TS28, knock-in reporter) PMID:24194600
- Rnf25: (TS28, knock-in reporter) PMID:24194600
- Rnf32: (TS23, RNA in situ) PMID:21267068
- Rnf43: (TS23, RNA in situ) PMID:21267068
- Rnmt: (TS28, knock-in reporter) PMID:24194600
- Rora: (TS22, RNA in situ) PMID:14681479; (TS22, RNA in situ) PMID:17953485; 1 more
- Rp9: (TS28, knock-in reporter) PMID:24194600
- Rpn1: (TS22, RNA in situ) PMID:14681479
- Rpp14: (TS22, RNA in situ) PMID:14681479
- Rps29: (TS28, RT-PCR)
- Rps4x: (TS28, RT-PCR)
- Rps6ka2: (TS22, RNA in situ) PMID:14681479
- Rpsa: (TS28, RT-PCR)
- Rrad: (TS28, knock-in reporter) PMID:24194600
- Rras: (TS28, RT-PCR)
- Rrm1: (TS22, RNA in situ) PMID:14681479; (TS28, knock-in reporter) PMID:24194600
- Rrm2b: (TS22, RNA in situ) PMID:14681479
- Rrp8: (TS28, knock-in reporter) PMID:24194600
- Rsph1: (TS22, RNA in situ) PMID:14681479
- Rtkn: (TS28, RT-PCR)
- Rtn2: (TS22, RNA in situ) PMID:14681479
- Rtn4ip1: (TS28, knock-in reporter) PMID:24194600
- Rtraf (RNA transcription, translation and transport factor): (TS28, knock-in reporter) PMID:24194600
- Rufy3: (TS28, knock-in reporter) PMID:24194600
- Runx1: (TS20, RNA in situ) PMID:7647375; (TS22, RNA in situ) PMID:14681479; 1 more
- Runx1t1: (TS22, RNA in situ) PMID:14681479
- Runx2: (TS22, RNA in situ) PMID:14681479
- Rxfp4 (relaxin family peptide receptor 4): (TS28, knock-in reporter) PMID:24194600
- Rxrg: (TS22, RNA in situ) PMID:14681479
- Ryk: (TS22, RNA in situ) PMID:14681479; (TS28, RT-PCR)
- Ryr2: (TS28, knock-in reporter) PMID:24194600
- S100a10: (TS22, RNA in situ) PMID:14681479; (TS23, RNA in situ) PMID:21267068
- S100a14: (TS23, RNA in situ) PMID:21267068
- S100a16: (TS23, RNA in situ) PMID:21267068
- S100a6 (S100 calcium binding protein A6 (calcyclin)): (TS28, knock-in reporter) PMID:24194600
- S100b: (TS22, RNA in situ) PMID:14681479
- Sack1f: (TS23, RNA in situ) PMID:21267068
- Sacm1l: (TS28, knock-in reporter) PMID:24194600
- Samd9l: (TS28, knock-in reporter) PMID:24194600
- Sars1 (seryl-tRNA synthetase 1): (TS28, knock-in reporter) PMID:24194600
- Sars2: (TS22, RNA in situ) PMID:14681479
- Sart1: (TS28, knock-in reporter) PMID:24194600
- Sat1: (TS22, RNA in situ) PMID:14681479
- Satb1: (TS22, RNA in situ) PMID:14681479
- Sbsn: (TS28, immunohistochemistry) PMID:32884021
- Scaf4: (TS22, RNA in situ) PMID:14681479
- Scamp5: (TS28, knock-in reporter) PMID:24194600
- Scara5: (TS28, immunohistochemistry) PMID:23499552
- Scd2: (TS22, RNA in situ) PMID:14681479
- Scg2 (secretogranin II): (TS22, RNA in situ) PMID:14681479
- Scg3: (TS28, RT-PCR)
- Scg5: (TS23, RNA in situ) PMID:21267068
- Scgb3a1: (TS28, northern) PMID:12175512
- Schip1: (TS23, RNA in situ) PMID:21267068
- Scpep1 (serine carboxypeptidase 1): (TS28, western) PMID:16461364; (TS23, immunohistochemistry) PMID:16461364; 1 more
- Scrg1: (TS23, RNA in situ) PMID:21267068
- Scrib: (TS23, RNA in situ) PMID:12499390
- Sdc4: (TS28, knock-in reporter) PMID:24194600; (TS23, RNA in situ) PMID:21267068
- Sdf4: (TS28, RT-PCR)
- Sdha: (TS28, knock-in reporter) PMID:24194600
- Sdhb: (TS22, RNA in situ) PMID:14681479
- Sdhc: (TS28, knock-in reporter) PMID:24194600; (TS22, RNA in situ) PMID:14681479
- Selenbp1: (TS28, knock-in reporter) PMID:24194600
- Sem1: (TS28, RT-PCR)
- Sema3a: (TS22, RNA in situ) PMID:14681479
- Sema3c: (TS22, RNA in situ) PMID:14681479
- Sema3d: (TS23, RNA in situ) PMID:21267068
- Sema3f: (TS23, RNA in situ) PMID:21267068; (TS28, knock-in reporter) PMID:24194600
- Sema5a: (TS22, RNA in situ) PMID:14681479
- Sema6a: (TS28, knock-in reporter) PMID:24194600
- Semg1: (TS28, knock-in reporter) PMID:24194600
- Septin5: (TS28, knock-in reporter) PMID:24194600
- Septin7: (TS22, RNA in situ) PMID:14681479
- Sergef: (TS23, RNA in situ) PMID:21267068
- Serpina5: (TS22, RNA in situ) PMID:20229239
- Serpinb10: (TS23, RNA in situ) PMID:21267068
- Serpinb11: (TS23, RNA in situ) PMID:21267068
- Serpinb12: (TS28, knock-in reporter) PMID:24194600
- Serpinb2: (TS28, knock-in reporter) PMID:24194600
- Serpinb5 (serine (or cysteine) peptidase inhibitor, clade B, member 5): (TS28, knock-in reporter) PMID:24194600; (TS28, RT-PCR)
- Sertad4b (SERTA domain containing 4B): (TS22, RNA in situ) PMID:14681479
- Sesn1: (TS28, knock-in reporter) PMID:24194600
- Setd5: (TS22, RNA in situ) PMID:14681479
- Setd6: (TS28, knock-in reporter) PMID:24194600
- Setmar: (TS22, RNA in situ) PMID:14681479
- Sfn (stratifin): (TS22, RNA in situ) PMID:14681479
- Sfrp2: (TS19, RNA in situ) PMID:9739103
- Sfxn1: (TS28, knock-in reporter) PMID:24194600
- Sgk3: (TS22, RNA in situ) PMID:14681479
- Sgms2: (TS28, RT-PCR) PMID:31202927
- Sgpl1: (TS28, knock-in reporter) PMID:24194600
- Sgta: (TS28, knock-in reporter) PMID:24194600
- Sh3bgr: (TS21, RNA in situ) PMID:10640719; (TS23, RNA in situ) PMID:10640719; 1 more
- Shc3 (src homology 2 domain-containing transforming protein C3): (TS28, RT-PCR)
- Shh: (TS21, RNA in situ) PMID:22572615; (TS28, knock-in reporter) PMID:24194600; 3 more
- Shmt1: (TS28, knock-in reporter) PMID:24194600
- Shtn1: (TS23, RNA in situ) PMID:21267068
- Siah1b: (TS22, RNA in situ) PMID:14681479
- Sik1: (TS28, knock-in reporter) PMID:24194600; (TS23, RNA in situ) PMID:21267068; 1 more
- Sim2: (TS22, RNA in situ) PMID:14681479
- Sipa1l1: (TS28, knock-in reporter) PMID:24194600
- Six2: (TS24, RNA in situ) PMID:7720577
- Six5: (TS22, RNA in situ) PMID:14681479
- Ska2: (TS28, knock-in reporter) PMID:24194600
- Slc11a1: (TS28, RT-PCR)
- Slc13a1 (solute carrier family 13 (sodium/sulfate symporters), member 1): (TS28, RT-PCR) PMID:31202927; (TS22, RNA in situ) PMID:14681479; 1 more
- Slc13a3: (TS28, knock-in reporter) PMID:24194600
- Slc16a12: (TS23, RNA in situ) PMID:21267068
- Slc16a3: (TS28, knock-in reporter) PMID:24194600; (TS28, RT-PCR) PMID:31202927
- Slc16a7: (TS22, RNA in situ) PMID:14681479
- Slc17a5: (TS23, immunohistochemistry) PMID:16023578
- Slc17a9: (TS28, knock-in reporter) PMID:24194600
- Slc18a2: (TS22, RNA in situ) PMID:14681479
- Slc18a3: (TS28, immunohistochemistry) PMID:9303529; (TS24, immunohistochemistry) PMID:9303529
- Slc19a1: (TS22, RNA in situ) PMID:14681479
- Slc1a1: (TS28, RT-PCR)
- Slc1a2 (solute carrier family 1 (glial high affinity glutamate transporter), member 2): (TS28, RT-PCR)
- Slc1a5: (TS23, RNA in situ) PMID:21267068; (TS22, RNA in situ) PMID:14681479
- Slc22a17: (TS22, RNA in situ) PMID:14681479
- Slc23a3 (solute carrier family 23 (nucleobase transporters), member 3): (TS28, RT-PCR)
- Slc25a25: (TS28, knock-in reporter) PMID:24194600
- Slc25a3: (TS28, knock-in reporter) PMID:24194600; (TS22, RNA in situ) PMID:14681479
- Slc26a2 (solute carrier family 26 (sulfate transporter), member 2): (TS28, RT-PCR)
- Slc27a1: (TS23, RNA in situ) PMID:21267068; (TS22, RNA in situ) PMID:14681479
- Slc27a4: (TS22, RNA in situ) PMID:14681479
- Slc2a1: (TS28, RT-PCR)
- Slc2a3: (TS28, RT-PCR)
- Slc2a4: (TS28, RT-PCR)
- Slc35d1: (TS28, knock-in reporter) PMID:24194600
- Slc35g1: (TS28, knock-in reporter) PMID:24194600
- Slc38a10: (TS22, RNA in situ) PMID:14681479
- Slc39a1: (TS22, RNA in situ) PMID:14681479
- Slc39a10: (TS23, RNA in situ) PMID:21267068
- Slc39a4: (TS28, knock-in reporter) PMID:24194600
- Slc39a7: (TS28, knock-in reporter) PMID:24194600
- Slc41a1: (TS28, knock-in reporter) PMID:24194600
- Slc44a1: (TS23, RNA in situ) PMID:21267068
- Slc45a3: (TS23, RNA in situ) PMID:21267068
- Slc46a3: (TS28, knock-in reporter) PMID:24194600
- Slc47a2: (TS28, knock-in reporter) PMID:24194600
- Slc50a1: (TS28, knock-in reporter) PMID:24194600
- Slc6a13 (solute carrier family 6 (neurotransmitter transporter, GABA), member 13): (TS28, RT-PCR)

Structure: esophagus
Identifier: EMAPA:16833
Parent terms: part of gut; part of foregut
Child terms with annotated genes: esophagus mesenchyme (45); esophagus epithelium (212); esophagus mesentery (8); esophagus vascular element (1); esophagus lumen (4); esophagus mucosa (217); esophagus muscularis (24); esophagus wall (3)
